Organism: Mus musculus
Source: Rat Genome Database disease ontology annotations
Evidence codes: IMP mutant phenotype; ISO sequence orthology

Genes annotated directly (4):
- Gbp2 (guanylate binding protein 2): ISO from ClinVar
- Il12b (interleukin 12b): ISO from ClinVar PMID:25741868
- Kmt2a (lysine (K)-specific methyltransferase 2A): ISO from ClinVar
- Sting1 (stimulator of interferon response cGAMP interactor 1): disease progression, IMP PMID:27511736

Further genes annotated to more specific terms (30):
Adipoq Ager Blk Btnl2 Ccr2 Ccr5 Cd40 Cd40lg Clu Crp Eln Flt1 Hmgb1 Hp Hspa1a Hspa1l Il13 Il18 Il1b Il4 Itpkc Mbl1 Mbl2 Mmp9 Nppb
Selp Timp1 Tlr4 Tnf Vegfa

Disease: lymphadenitis
A lymph node disease that is characterized by an acute or chronic inflammation of one or more lymph nodes.
Identifier: DOID:1602
Synonyms: acute adenitis; acute lymphadenitis; Adenitides; Adenitis; chronic adenitis; chronic lymphadenitis
Parent terms: is a lymph node disease
Child terms with annotated genes: Kawasaki disease (30)
